PMC10025542-DataSheet1.CSV--DEG AND Unclassified Gene NOT Driver Gene NOT Marker Gene NOT Suppressor Gene NR4A2
Homo sapiens, Enrichr library Rummagene transcription factors

Study: PMC10025542
Set type: gene sets mined from supplementary tables of open-access papers
Resource: https://rummagene.com/

Genes (12):
ANGPTL7 CAPG CBR1 CXCL1 CXCL2 CXCL3 DDIT4 DUSP1 SLC2A14 SLC2A3 SLC7A5 VEGFA
